# GABA-ergic synapse

Organism: Drosophila melanogaster
Source: Gene Ontology annotations
Aspect: cellular component
Evidence codes: IBA biological aspect of ancestor

A synapse that uses GABA as a neurotransmitter. These synapses are typically inhibitory.

Genes annotated directly (2):
- Lcch3 (Ligand-gated chloride channel homolog 3): is active in, IBA
- Rdl (Resistant to dieldrin): is active in, IBA

Identifier: GO:0098982
Parent terms: is a synapse
